Organism: Homo sapiens
Source: Alliance of Genome Resources disease annotations
Evidence codes: IAGP association of genotype and phenotype

Associated genes (1):
- REST (RE1 silencing transcription factor): implicated, IAGP

Disease: gingival fibromatosis 5
A gingival fibromatosis that is characterized by slowly progressive fibrous enlargement of the keratinized gingival tissues and that has material basis in heterozygous mutation in the REST gene on chromosome 4q12.
Identifier: DOID:0080280
Synonyms: GGF5; GINGF5; hereditary gingival fibromatosis 5; HGF5
Parent terms: is a autosomal dominant disease; is a gingival fibromatosis
